CORO7
Homo sapiens, miEAA, NPInter precursor

microRNAs (4):
- hsa-mir-181c
- hsa-mir-181d
- hsa-mir-6838
- hsa-mir-98
